Organism: Mus musculus
Source: Alliance of Genome Resources disease annotations
Evidence codes: IEA electronic annotation

Associated genes (1):
- Zeb1 (zinc finger E-box binding homeobox 1): implicated via orthology, IEA based on ZEB1 (Hsa)

Disease: posterior polymorphous corneal dystrophy 3
A posterior polymorphous corneal dystrophy that has material basis in heterozygous mutation in the ZEB1 gene on chromosome 10p11.22.
Identifier: DOID:0110857
Synonyms: PPCD3
Parent terms: is a monogenic disease; is a posterior polymorphous corneal dystrophy
